# retinol transmembrane transporter activity

Organism: Bos taurus
Source: Gene Ontology annotations
Aspect: molecular function
Evidence codes: IEA electronic annotation; ISS sequence or structural similarity; TAS traceable author statement

Enables the transfer of retinol from one side of a membrane to the other. Retinol is vitamin A1, 2,6,6-trimethyl-1-(9'-hydroxy-3',7'-dimethylnona-1',3',5',7'-tetraenyl)cyclohex-1-ene, one of the three components that makes up vitamin A.

Genes annotated directly (4):
- ABCA4 (ATP binding cassette subfamily A member 4): enables, TAS
- LOC507550: enables, IEA
- RBP4 (retinol binding protein 4): enables, IEA
- STRA6 (signaling receptor and transporter of retinol STRA6): enables, IEA; ISS

Identifier: GO:0034632
Synonyms: vitamin A1 transporter activity
Parent terms: is a alcohol transmembrane transporter activity; is a vitamin transmembrane transporter activity; is a lipid transmembrane transporter activity
